# Stereotypical hand wringing

Organism: Homo sapiens
Source: DisGeNET, all sources
Class: Mental or Behavioral Dysfunction

Score 0.1 to 0.3 (8):
DYRK1A, GRIN2A, MECP2, CDKL5, RAI1, IQSEC2, LARP7, AFG2A

UMLS: C4023014
